MP_ENHANCED_ERYTHROPOIESIS
Mus musculus, MSigDB 2026.2.Mm, Mammalian Phenotype Ontology

increase or enhancement in the process of the formation of enucleated fetal and adult erythrocytes

Exact source: MP:0014990

Members (14):
Epb41 Uros Hmgb3 Epor Cd47 Hoxb6 Hk1 Bpgm Inpp5d Pklr Spta1 Slfn14 Sos1 Irf8
